PMC5259899-13287 2016 455 MOESM2 ESM.xlsx-Up-regulated-Unnamed 1
Homo sapiens, Enrichr library Rummagene signatures

Study: PMC5259899
Set type: gene sets mined from supplementary tables of open-access papers
Resource: https://rummagene.com/

Labelled up (285):
ADAMTS1, ADAMTSL2, ADRB2, AEBP1, AFF3, AKR1E2, AKT1, AMFR, ANGPTL2, ANKMY1, ANTXR2, AOPEP, APCDD1, APLNR, ARHGDIA, ARSB, ASCL5, ASGR1, ASIC2, AXIN2, B4GALT4, BACE1, BAG3, BAHCC1, BBS12,
BGN, BHLHE22, BICC1, BMP1, BMP6, BPNT2, BTG2, CASZ1, CCDC186, CCDC85A, CCL22, CD6, CDX1, CEBPB, CEP85L, CFL2, CHST5, CHST6, CISH, CKMT2, CLXN, COL27A1, COL6A1, COL9A2, COLEC12,
CORIN, CPS1, CPXM1, CRYZ, CSRNP3, CXCR5, DAB2, DBH, DCAF4, DCAF4L1, DCAF4L2, DCDC2, DEPP1, DHRS3, DLG1, DLG2, DMRTA2, DOCK11, DUSP18, DUSP4, DYNC1I1, EFHC2, EGFLAM, EN2, ETNK1,
F8A1, F8A2, F8A3, FADS1, FAM89B, FBH1, FBP2, FCGR2A, FCRLB, FKBP14, FNDC3A, FOXF1, FOXF2, FPGT-TNNI3K, GAB3, GLRX, GMPR, GPHN, GPR20, GPX3, GPX7, GREB1, GRIN3A, H4C1, H4C11,
H4C12, H4C13, H4C14, H4C15, H4C16, H4C2, H4C3, H4C4, H4C5, H4C6, H4C8, H4C9, HABP4, HEPHL1, HERPUD1, HLA-DQB1, HLA-DQB2, HMCN1, HOXA11, HOXA3, HOXA7, HOXB9, HOXC4, HOXC9, HOXD8,
HS3ST4, HTR2B, IL36G, IL6ST, IPCEF1, ISLR, ISM1, ISM2, JSRP1, KAZALD1, KCNJ15, KCNK3, KCP, KDM7A, KHDRBS3, KLF15, LENG1, LIPG, LMF1, LMO2, LPAR1, LPAR6, LRIT2, LRRC4C, LY6G6D,
MAMDC4, MAN1A1, MANF, MAP3K1, MAP3K8, MATN1, MBL2, MBOAT2, MBOAT4, MCOLN3, MEGF9, MEX3D, MINAR1, MLLT3, MME, MS4A6A, MS4A6E, MUC5B, MYO16, MYO1B, NEU4, NFYA, NKD1, NLRC3, NLRP6,
NLRP9, NOTUM, NPB, OAF, ODF2, OSR1, OVCH2, PAPSS1, PAQR5, PCBP4, PCOLCE2, PDE10A, PDE11A, PDGFC, PIAS1, PLAC1, PLCL1, PLCXD2, PLOD2, PLOD3, PLXNA2, PNMA3, POFUT4, PPARD, PPP1R15A,
PPP1R16A, PPP1R3E, PRDM16, PRDM8, PROX1, PRRT1, PRXL2C, RAB30, RAB34, RAP1GDS1, RASD1, RASL12, RCN1, RERE, ROCK2, RUBCNL, RXYLT1, S100A1, S100A2, S1PR3, SARM1, SCARF2, SCMH1, SCT, SEZ6L,
SFN, SH3PXD2A, SHROOM1, SLC16A11, SLC23A1, SLC25A43, SLC45A2, SLC7A2, SNAPC3, SNTB2, SNX1, SPATA18, SPRYD7, SRARP, SRPRA, ST3GAL6, STARD8, STAT4, SUN2, SYNM, TBXAS1, TERF2IP, TFEB, TGFB2, TMC8,
TMEM192, TMEM231, TMEM53, TMLHE, TMOD1, TMOD2, TNF, TNFRSF9, TNNI3K, TNS4, TOR1AIP2, TP53INP1, TRABD2B, TRH, TSSK1A, TSSK1B, TTC29, TUBB1, TXNDC2, UFSP1, USP6NL, VAMP7, VAX2, VEGFB, WASHC3,
WFDC3, WSB2, YPEL3, ZBTB10, ZC3H6, ZFPM1, ZIC1, ZNF385C, ZNF503, ZNF654
